# PCNA complex

Organism: Dictyostelium discoideum
Source: Gene Ontology annotations
Aspect: cellular component
Evidence codes: IBA biological aspect of ancestor; ISS sequence or structural similarity

A protein complex composed of three identical PCNA monomers, each comprising two similar domains, which are joined in a head-to-tail arrangement to form a homotrimer. Forms a ring-like structure in solution, with a central hole sufficiently large to accommodate the double helix of DNA. Originally characterized as a DNA sliding clamp for replicative DNA polymerases and as an essential component of the replisome, and has also been shown to be involved in other processes including Okazaki fragment processing, DNA repair, translesion DNA synthesis, DNA methylation, chromatin remodeling and cell cycle regulation.

Genes annotated directly (2):
- pcna (proliferating cell nuclear antigen): part of, ISS; IBA
- DDB_G0276867 (proliferating cell nuclear antigen family protein): part of, IBA

Identifier: GO:0043626
Synonyms: PCNA homotrimer; proliferating cell nuclear antigen complex
Parent terms: is a DNA polymerase processivity factor complex; is a nuclear protein-containing complex
